QSER1
Homo sapiens, miEAA, NPInter mature

microRNAs (52):
hsa-miR-100-5p, hsa-miR-1224-3p, hsa-miR-124-3p, hsa-miR-1256, hsa-miR-129-5p, hsa-miR-135b-5p, hsa-miR-136-3p, hsa-miR-140-3p, hsa-miR-141-3p, hsa-miR-145-3p, hsa-miR-155-3p, hsa-miR-15a-3p, hsa-miR-187-3p, hsa-miR-18a-3p, hsa-miR-18b-5p, hsa-miR-195-3p, hsa-miR-200a-3p, hsa-miR-203a-3p, hsa-miR-219a-5p, hsa-miR-224-3p, hsa-miR-25-3p, hsa-miR-29a-5p, hsa-miR-29b-2-5p, hsa-miR-3123, hsa-miR-3134,
hsa-miR-3166, hsa-miR-32-3p, hsa-miR-323a-3p, hsa-miR-338-3p, hsa-miR-363-3p, hsa-miR-367-3p, hsa-miR-374a-3p, hsa-miR-382-5p, hsa-miR-4274, hsa-miR-4294, hsa-miR-431-5p, hsa-miR-433-3p, hsa-miR-4735-5p, hsa-miR-506-3p, hsa-miR-514a-3p, hsa-miR-514b-3p, hsa-miR-5195-3p, hsa-miR-522-3p, hsa-miR-586, hsa-miR-613, hsa-miR-616-3p, hsa-miR-641, hsa-miR-802, hsa-miR-876-3p, hsa-miR-922,
hsa-miR-92a-1-5p, hsa-miR-92b-3p
